Gene set: PMC9908891-41598 2023 29529 MOESM4 ESM.xlsx-Down Regulated-Gene Symbol
Species: Homo sapiens
Database: Enrichr library Rummagene signatures
Study: PMC9908891
Set type: gene sets mined from supplementary tables of open-access papers
Resource: https://rummagene.com/

Labelled down (90):
- ACADVL (acyl-CoA dehydrogenase very long chain)
- ACOT4 (acyl-CoA thioesterase 4)
- ACR (acrosin)
- ACRBP (acrosin binding protein)
- ACTL7A (actin like 7A)
- AGA (aspartylglucosaminidase)
- AK3 (adenylate kinase 3)
- ARSA (arylsulfatase A)
- ATP5PF (ATP synthase peripheral stalk subunit F6)
- ATP6V1G1 (ATPase H+ transporting V1 subunit G1)
- AUH (AU RNA binding methylglutaconyl-CoA hydratase)
- CAPZB (capping actin protein of muscle Z-line subunit beta)
- CCDC42 (coiled-coil domain containing 42)
- CCT7 (chaperonin containing TCP1 subunit 7)
- CFAP210 (cilia and flagella associated protein 210)
- CLPP (caseinolytic mitochondrial matrix peptidase proteolytic subunit)
- CLTA (clathrin light chain A)
- CLU (clusterin)
- COX6B1 (cytochrome c oxidase subunit 6B1)
- CPQ (carboxypeptidase Q)
- CST3 (cystatin C)
- DDT (D-dopachrome tautomerase)
- DDTL (D-dopachrome tautomerase like)
- DRC4 (dynein regulatory complex subunit 4)
- DYNLL1 (dynein light chain LC8-type 1)
- DYNLL2 (dynein light chain LC8-type 2)
- ETFB (electron transfer flavoprotein subunit beta)
- FBP1 (fructose-bisphosphatase 1)
- FBP2 (fructose-bisphosphatase 2)
- FTMT (ferritin mitochondrial)
- FUNDC2 (FUN14 domain containing 2)
- GARIN3 (golgi associated RAB2 interactor family member 3)
- GARIN4 (golgi associated RAB2 interactor family member 4)
- GLIPR1L1 (GLIPR1 like 1)
- GLUL (glutamate-ammonia ligase)
- HADHB (hydroxyacyl-CoA dehydrogenase trifunctional multienzyme complex subunit beta)
- HINT1 (histidine triad nucleotide binding protein 1)
- HK1 (hexokinase 1)
- IZUMO4 (IZUMO family member 4)
- KRT1 (keratin 1)
- LDHAL6A (lactate dehydrogenase A like 6A)
- LDHAL6B (lactate dehydrogenase A like 6B)
- LYRM4 (LYR motif containing 4)
- LYZL1 (lysozyme like 1)
- LYZL2 (lysozyme like 2)
- MDH2 (malate dehydrogenase 2)
- NDUFA2 (NADH:ubiquinone oxidoreductase subunit A2)
- NDUFB1 (NADH:ubiquinone oxidoreductase subunit B1)
- NDUFB10 (NADH:ubiquinone oxidoreductase subunit B10)
- NDUFB2 (NADH:ubiquinone oxidoreductase subunit B2)
- NDUFB4 (NADH:ubiquinone oxidoreductase subunit B4)
- NDUFB6 (NADH:ubiquinone oxidoreductase subunit B6)
- NDUFB7 (NADH:ubiquinone oxidoreductase subunit B7)
- NDUFS5 (NADH:ubiquinone oxidoreductase subunit S5)
- NDUFS6 (NADH:ubiquinone oxidoreductase subunit S6)
- NDUFV2 (NADH:ubiquinone oxidoreductase core subunit V2)
- NPC2 (NPC intracellular cholesterol transporter 2)
- NSFL1C (NSFL1 cofactor)
- NUP98 (nucleoporin 98 and 96 precursor)
- OCIAD1 (OCIA domain containing 1)
- PDHA1 (pyruvate dehydrogenase E1 subunit alpha 1)
- PDHA2 (pyruvate dehydrogenase E1 subunit alpha 2)
- PDP1 (pyruvate dehydrogenase phosphatase catalytic subunit 1)
- PFKP (phosphofructokinase, platelet)
- PFN3 (profilin 3)
- PGAM1 (phosphoglycerate mutase 1)
- PGAM2 (phosphoglycerate mutase 2)
- PGAM4 (phosphoglycerate mutase family member 4)
- PGK1 (phosphoglycerate kinase 1)
- PHTF2 (putative homeodomain transcription factor 2)
- PPP1CC (protein phosphatase 1 catalytic subunit gamma)
- RNASE1 (ribonuclease A family member 1, pancreatic)
- RNASE6 (ribonuclease A family member 6)
- RPIA (ribose 5-phosphate isomerase A)
- SDHB (succinate dehydrogenase complex iron sulfur subunit B)
- SH3GLB1 (SH3 domain containing GRB2 like, endophilin B1)
- SLC25A31 (solute carrier family 25 member 31)
- SNRPD1 (small nuclear ribonucleoprotein D1 polypeptide)
- SOD2 (superoxide dismutase 2)
- SPACA5 (sperm acrosome associated 5)
- SPACA5B (sperm acrosome associated 5B)
- SPESP1 (sperm equatorial segment protein 1)
- SPINK2 (serine peptidase inhibitor Kazal type 2)
- TUBA1A (tubulin alpha 1a)
- TUBB4A (tubulin beta 4A class IVa)
- UQCRB (ubiquinol-cytochrome c reductase binding protein)
- UQCRQ (ubiquinol-cytochrome c reductase complex III subunit VII)
- YWHAB (tyrosine 3-monooxygenase/tryptophan 5-monooxygenase activation protein beta)
- YWHAG (tyrosine 3-monooxygenase/tryptophan 5-monooxygenase activation protein gamma)
- YWHAH (tyrosine 3-monooxygenase/tryptophan 5-monooxygenase activation protein eta)
